peptide-O-fucosyltransferase activity (GO:0046922)
Mus musculus, miEAA, GO Annotations indirect mature

microRNAs (26):
mmu-miR-149-5p mmu-miR-15a-5p mmu-miR-1b-5p mmu-miR-297b-3p mmu-miR-3089-5p mmu-miR-329-3p mmu-miR-34a-5p mmu-miR-34b-5p mmu-miR-34c-5p mmu-miR-362-3p mmu-miR-362-5p mmu-miR-466a-3p mmu-miR-466b-3p mmu-miR-466c-3p mmu-miR-466d-3p mmu-miR-466e-3p mmu-miR-466f-3p mmu-miR-466i-3p mmu-miR-466m-3p mmu-miR-466n-3p mmu-miR-466o-3p mmu-miR-466p-3p mmu-miR-467g mmu-miR-665-3p mmu-miR-669f-3p
mmu-miR-669m-3p
